Gene list: Antineoplastic and immunosuppressive drugs causing adverse effects
Species: Homo sapiens
Database: Enrichr library PheWeb 2019
Set type: genes mapped to variants associated with a trait
Resource: http://pheweb.sph.umich.edu/

Genes (14):
- FZD7 (frizzled class receptor 7)
- TMEM132B (transmembrane protein 132B)
- SBNO2 (strawberry notch homolog 2)
- CDYL2 (chromodomain Y like 2)
- PROK1 (prokineticin 1)
- AJAP1 (adherens junctions associated protein 1)
- PRKCSH (PRKCSH beta subunit of glucosidase II)
- NUFIP1 (nuclear FMR1 interacting protein 1)
- LAMA2 (laminin subunit alpha 2)
- NR4A2 (nuclear receptor subfamily 4 group A member 2)
- CSMD1 (CUB and Sushi multiple domains 1)
- HACD1 (3-hydroxyacyl-CoA dehydratase 1)
- STAM (signal transducing adaptor molecule)
- AC079354.1
